Organism: Bos taurus
Source: Gene Ontology annotations
Aspect: biological process
Evidence codes: IEA electronic annotation; ISS sequence or structural similarity

Genes annotated directly (2):
- SPG7 (SPG7 matrix AAA peptidase subunit, paraplegin): involved in, IEA
- PPIF (peptidylprolyl isomerase F): involved in, ISS

Further genes annotated to more specific terms (7):
VDAC2 BLOC1S2 RHOT1 ATF2 BNIP3 RHOT2 STPG1

GO term: mitochondrial outer membrane permeabilization involved in programmed cell death
The process by which the mitochondrial outer membrane becomes permeable to the passing of proteins and other molecules from the intermembrane space to the cytosol as part of a programmed cell death process.
Identifier: GO:1902686
Synonyms: mitochondrial outer membrane permeabilization during programmed cell death; mitochondrion outer membrane permeabilization involved in programmed cell death; positive regulation of mitochondrial membrane permeability involved in PCD; positive regulation of mitochondrial membrane permeability involved in programmed cell death; positive regulation of transport across mitochondrial membrane involved in PCD; positive regulation of transport across mitochondrial membrane involved in programmed cell death
Parent terms: is a positive regulation of mitochondrial membrane permeability; part of programmed cell death
Child terms with annotated genes: positive regulation of mitochondrial membrane permeability involved in apoptotic process (7)
